Organism: Mus musculus
Source: Gene Ontology annotations
Aspect: biological process
Evidence codes: IBA biological aspect of ancestor; IEA electronic annotation; IGI genetic interaction; IMP mutant phenotype

Genes annotated directly (14):
- Naglu (alpha-N-acetylglucosaminidase (Sanfilippo disease IIIB)): acts upstream of or within, IMP PMID:21408219; IGI with B4galnt1 PMID:22867887; IMP PMID:26147524; IMP PMID:26607664
- Fig4 (FIG4 phosphoinositide 5-phosphatase): acts upstream of or within, IMP (occurs in fibroblast) PMID:17572665; IMP (occurs in neuron) PMID:17572665
- Fsip1 (fibrous sheath-interacting protein 1): acts upstream of or within, IMP PMID:33901807
- Man2a1 (mannosidase 2, alpha 1): acts upstream of or within, IGI with Man2a2 (occurs in pulmonary alveolar epithelial cell; occurs in lung) PMID:16754854; IGI with Man2a2 (occurs in liver) PMID:16754854; IGI with Man2a2 (occurs in metanephros) PMID:16754854
- Vps54 (VPS54 GARP complex subunit): involved in, IMP PMID:11403940
- Npr2 (natriuretic peptide receptor 2): involved in, IMP PMID:25012822
- Ext1 (exostosin glycosyltransferase 1): acts upstream of or within, IMP PMID:18480751
- Atf2 (activating transcription factor 2): involved in, IMP PMID:21533046
- Vps16 (VSP16 CORVET/HOPS core subunit): involved in, IEA
- B4galnt1 (beta-1,4-N-acetyl-galactosaminyl transferase 1): acts upstream of or within, IGI with Naglu PMID:22867887
- Vps11 (VPS11, CORVET/HOPS core subunit): involved in, IBA
- Vps4b (vacuolar protein sorting 4B): involved in, IBA
- Rufy4 (RUN and FYVE domain containing 4): involved in, IEA
- Vps4a (vacuolar protein sorting 4A): involved in, IBA

Further genes annotated to more specific terms (208):
9930111J21Rik1, Abca1, Acp2, Aktip, Ambra1, Ap3b1, Ap4m1, Ap5z1, Arf1, Arf5, Arfip2, Arl8b, Arsg, Atg10, Atg101, Atg12, Atg13, Atg14, Atg16l1, Atg16l2, Atg2a, Atg2b, Atg3, Atg4a, Atg4b,
Atg4c, Atg4d, Atg5, Atg7, Atg9a, Atg9b, Atm, Atp10b, Atp13a2, Atp2a2, Bag3, Bcas3, Becn1, Becn2, Bnip3, Btrc, Chek2, Chmp1a, Chmp1b, Chmp1b2, Chmp2a, Chmp2b, Chmp3, Chmp4b, Chmp4c,
Chmp5, Chmp6, Chmp7, Cln3, Cln5, Cln6, Cln8, Clvs1, Clvs2, Coro1a, Creg1, Csnk1a1, Ctsd, Cul1, Deptor, Dnajc16, Elapor1, Elavl1, Emc6, Ep300, Epm2a, F830016B08Rik, Fhip1b, Flcn, Fnip1,
Gaa, Gabarap, Gabarapl1, Gabarapl2, Gba1, Gimap6, Gm12185, Gm4841, Gm5431, Gnptab, Grn, Gusb, Hexa, Hexb, Hid1, Hook1, Hook2, Hook3, Hps1, Hps4, Hsd17b1, Idua, Igtp, Iigp1, Irgm1,
Irgm2, Irgq, Lamtor1, Lipa, Lrba, Lrrk2, Lyset, Lyst, Mamdc4, Map1lc3a, Map1lc3b, Mapk3, Mbtps1, Mcoln1, Mfn2, Mfsd8, Mtor, Myo7a, Osbpl10, Osbpl11, Osbpl9, P2rx7, Pacs2, Pdzd8, Pi4kb,
Pik3c2a, Pik3c2b, Pik3c3, Pikfyve, Pla2g5, Ppp3cb, Ppt1, Prkaa1, Psen1, Rab14, Rab19, Rab1a, Rab1b, Rab20, Rab23, Rab33a, Rab33b, Rab34, Rab39a, Rab43, Rab7, Rab7b, Rb1cc1, Rbx1, Retreg1,
Retreg2, Retreg3, Rheb, Rps6kb1, Rptor, Rraga, Rragc, Setd2, Smurf1, Snapin, Spg11, Srpx, Stbd1, Sting1, Stx12, Stx17, Syk, Synpo2, Syt7, Tcirg1, Tfe3, Tfeb, Tgtp1, Tgtp2, Tmem106b,
Tmem175, Tmem41b, Tmem63a, Tom1, Tpcn2, Tpp1, Traf6, Trim21, Trim32, Trp53inp1, Trp53inp2, Ttpal, Ube3c, Ubqln1, Ubqln2, Ulk1, Ulk2, Ulk3, Usp7, Vmp1, Vps18, Vps35, Vps39, Washc5, Wdr45,
Wdr45b, Wipi1, Wipi2, Ykt6, Ywhaz, Zfyve26, Zkscan3, Zranb1

GO term: vacuole organization
A process that is carried out at the cellular level which results in the assembly, arrangement of constituent parts, or disassembly of a vacuole.
Identifier: GO:0007033
Synonyms: vacuole organisation
Parent terms: is a organelle organization
Child terms with annotated genes: lytic vacuole organization (102); vacuole fusion (15); autophagosome organization (122)
